# frontometaphyseal dysplasia

Organism: Drosophila melanogaster
Source: Alliance of Genome Resources disease annotations
Evidence codes: IEA electronic annotation

An otopalatodigital syndrome spectrum disorder characterized by abnormal ossification and skeletal patterning of the axial and appendicular skeleton, facial dysmorphism, urogenital anomalies, and hearing loss.

Associated genes (2):
- Tak1 (TGF-beta activated kinase 1): implicated via orthology, IEA based on MAP3K7 (Hsa)
- Takl1 (Tak1-like 1): implicated via orthology, IEA based on MAP3K7 (Hsa)

Further genes annotated to more specific terms (1):
cher

Identifier: DOID:0111785
Synonyms: FMD
Parent terms: is a otopalatodigital syndrome spectrum disorder
Child terms with annotated genes: frontometaphyseal dysplasia 1 (1); frontometaphyseal dysplasia 2 (2)
